Set: Kidney Diseases
Species: Homo sapiens
Database: Harmonizome dataset CTD Gene-Disease Associations
Link: http://ctdbase.org/detail.go?type=disease&acc=MESH:D007674
Set type: disease
Association: gene-disease associations by manual literature curation
Measurement: association by literature curation

Genes (1645):
HOXA11, WNT4, PCSK5, SLC22A2, CTSD, CYP3A5, FGA, LRP2, TTC21B, IGF1, CALB1, SOD2, NPHS1, SLC47A1, HAVCR1, SLC7A9, LCN2, MXI1, SV2B, RPGRIP1L, EDN1, B2M, CTF1, TFAP2A, PYCARD,
NEK8, ACE, CYBB, ACKR3, RGN, EPO, NOS2, PARP1, GSTP1, ADRA1B, ANXA1, IL33, GATM, HOXD11, SPARC, RBP4, FGF2, IFT122, THAS, PTGS2, MPO, CDKN1A, MTHFR, GLIS2, NQO1,
MIR192, REN, TGFB1, WNK1, UMOD, LEPR, TERT, CASP1, PPARA, CLU, NPR1, ALB, NFE2L2, AGTR1, SIX2, POMC, AGT, NPHP1, RASAL1, EGF, SLC12A3, IL1RN, TINAG, CSF3, CST3,
KL, TFF3, CYP2C8, ACTA2, MIR21, CAT, TNF, CASP3, BAX, IL6, BCL2, IL1B, HMOX1, TP53, MAPK1, MAPK3, RELA, JUN, CCL2, FOS, IFNG, CASP9, SOD1, GSR, ICAM1,
AKT1, TIMP1, VEGFA, MYC, NFKBIA, FAS, IL10, CYP3A4, DDIT3, BCL2L1, NFKB1, CXCL8, CASP8, SERPINE1, CCND1, COL1A1, MAPK8, VCAM1, CYP2E1, MMP9, CYP1A1, NOS3, ABCC2, EGR1, PPARG,
GCLC, SPP1, MMP2, IL4, CYP1A2, FN1, ABCB1, GADD45A, GPX1, HSPA5, PCNA, CYCS, IL2, STAT3, FASLG, ABCC1, MAPK9, APP, CCNB1, G6PD, ABCC3, FASN, GSTM1, NR3C1, CXCL1,
MAPK14, IL1A, GSK3B, EGFR, CASP7, GCLM, ATF3, CCL5, ABCC4, NPPA, GPT, CD36, TXNRD1, VIM, HIF1A, MT1A, ABCB11, LEP, HSPA1A, XBP1, BAD, CDK1, CD44, CYP1B1, IGFBP1,
BIRC5, CCN2, HSPB1, GAPDH, BIRC3, MDM2, S100A9, NPPB, CDK2, CXCL10, HSPA8, TNFRSF1A, TIMP2, LPL, TNFSF10, TFRC, CDKN1B, CYBA, PGD, GFAP, H2AX, CTNNB1, CPT1A, SREBF1, CXCL2,
CP, CREB1, ALDH1A1, GSTT1, HSPD1, BDNF, CEBPB, COL3A1, CYP2C9, TNFRSF10B, CCNE1, CDK4, ANXA2, THBS1, IGF1R, TRIB3, APEX1, ATP2A2, DUSP1, MGMT, ID2, GSTA4, ABCG2, CCNG1, S100A8,
COL1A2, GPX3, INS, CD14, HMGCR, CDH1, BID, CALR, HGF, KRT8, CCNA2, GSTA2, APOB, APOE, PCK1, GJA1, GPX2, ODC1, UCP2, BTG2, GSTM3, ATF4, NGF, SLC2A1, ACTB,
GLUL, STAT1, CXCL12, CEBPA, XDH, UGT1A1, SLC22A6, LHB, CSF2, GDF15, SRXN1, FOSL1, TH, SNCA, NOS1, CASP6, C3, ACHE, JUNB, CCND2, CCL3, POR, HSPA1B, SLC22A1, FABP4,
TOP2A, NR1I2, TLR4, MKI67, CCNB2, XIAP, NUPR1, SGK1, HSP90AA1, PPARGC1A, MMP1, NOX4, RB1, IGFBP3, ASNS, BAK1, MCL1, APAF1, CTSB, SCD, PRDX2, ALDOA, BNIP3, ADIPOQ, KLF6,
HMGB1, CXCR4, F3, GADD45B, CCNE2, IFRD1, SLC7A11, CASP12, IL18, E2F1, ME1, HSP90B1, ALAD, DNMT1, TYMS, NCF1, ATM, SLC3A2, CRYAB, IL12B, MBP, PKLR, STAR, CAV1, MMP13,
SRC, INSIG1, NR1I3, MT2A, MAP2K2, BIRC2, CRP, PLAU, ITGB1, CFLAR, IRS1, SP1, ALPL, PTK2, BBC3, LDLR, TXNIP, AHR, HSPE1, SLC2A2, RAC1, UGT1A6, NR4A1, ANXA5, CHUK,
CD86, G6PC1, NCF2, TGFB2, ID1, HMGCS2, PTGS1, IER3, GSTA1, RRM2, ACACB, SLC20A1, ADM, PRKCA, HRAS, GSTA3, PLAT, ACACA, PPP1R15A, SLC11A2, EDNRB, EPHX1, PKM, RAD51, TAGLN,
PDIA3, S100A6, CCND3, HSPA9, ESR1, MYH7, DDIT4, KEAP1, MMP3, TXN, EDNRA, ALAS1, FLT1, CDKN2A, TNFRSF11B, MAPT, SQSTM1, CHEK1, CDC25B, THRSP, SLC22A8, UBE2C, CTSL, GSTM2, CALCA,
AR, HPGD, SLC22A7, BMP4, APOA1, PTEN, ACADM, TF, TGFBR2, FSHB, CREM, ACO2, RGS2, TNFAIP3, LDHA, FABP1, IGFBP5, TJP1, PRDX1, F2, FADS1, PECAM1, AQP1, HMGCS1, CITED2,
CDC20, GHR, ATP1A1, MARCKS, CYP11A1, OAT, PDGFRB, CASP2, ALDH2, RAF1, ACOX1, PMAIP1, IKBKB, FOXO3, CKB, SQLE, KLF4, ELOVL6, PRL, GADD45G, ERCC1, APOA4, PDIA4, INHBA, BCL2L11,
TPI1, COL4A1, SLC2A3, CYP2B6, SLC16A1, ANXA3, TNC, CCN1, EEF1A1, SLC30A1, SERPINH1, HADH, FKBP5, DNAJB9, SULT1A1, PON1, ITGAM, EPHX2, ADAMTS1, CTH, NRP1, SOD3, TPM1, MGST1, MAP2K1,
EIF2AK3, ABCA1, HDAC1, CHAC1, PDK4, TNFRSF12A, G0S2, ACSL1, EIF4EBP1, DES, LIPC, NR1D1, LDHB, F2R, S100A11, SOCS3, CYP7A1, VLDLR, PLTP, PPARD, LBP, AQP3, KRT18, MCM2, MSMO1,
ECH1, COL18A1, MTOR, MAP2K6, TUBA1A, FDFT1, PDGFB, SLCO2A1, SLC40A1, GGT1, SMAD2, FTH1, FABP3, CDKN1C, FMO1, TIMP3, CKM, TXN2, ATF2, ANGPTL4, HSD11B2, JUND, PRKCD, SESN2, RARA,
KDR, LGALS3, SLC22A5, SCARB1, ITPR1, SIRT1, CCL20, HERPUD1, ACLY, CDC42, VDAC1, ENO1, PLA2G2A, AGTR2, SLC2A4, GSS, S100A4, C1S, GOT1, CD40, PRKCE, ETS2, IL5, ATP5F1B, HPRT1,
HMGB2, GSN, SLC1A2, AIFM1, GPNMB, PRKCB, STMN1, DNAJB1, CYB5A, PRNP, PDGFA, FOXO1, SELE, MAP2K3, EZR, ADRB2, TK1, MGP, DHCR24, MTHFD2, IL13, CDKN3, PLK1, UNG, NAMPT,
NUSAP1, SERPINA3, ANGPT1, MCM4, PRC1, KLF5, FYN, HSPH1, DHFR, SCNN1A, FADS2, OGG1, DCN, LOX, CBS, LIF, BHLHE40, FOSL2, ORM1, NFKB2, KRT19, ITGB2, CDC6, CES2, THBD,
SERPINB2, TTR, RORA, AFP, NFIL3, AQP2, PLAUR, CAPN1, JAK2, PRDX6, CHEK2, HSF1, GSTO1, NREP, TAC1, FGF1, MAFF, IGFBP2, ENC1, AURKA, EIF2S1, UCP1, ZFAND2A, PSAT1, MSH2,
EGR2, MAP1LC3B, A2M, DBP, HNF4A, JAK1, PHLDA1, ACADL, POSTN, PTHLH, IGFBP4, ATF6, IDI1, MCM5, ECI1, SESN1, TRAF2, CREBBP, SELENOP, SMAD3, GCH1, PRLR, HSPA2, PLG, OLR1,
LPIN1, MYH6, UBC, TNFRSF1B, CASP4, BHMT, IL33R, FADD, RPS6, NDRG2, KIF20A, GSTT2, ERBB2, LMCD1, CEBPD, ABCB4, BMP2, DUSP6, PDLIM7, BRCA1, MAPK10, BCL6, MAP2, S100A10, TFAM,
ASS1, PHGDH, IDH1, LMNA, FDPS, ARG1, PLA2G4A, TNFSF11, COL6A3, BUB1, SLC25A25, NFKBIZ, ALOX5AP, CYP4A11, EEF2, PDK1, PTP4A1, TYMP, PIR, FGB, CALD1, TAT, MME, AKT2, CD9,
CAPN2, HSD17B4, SLC7A5, DNAJB4, MAP3K5, CFD, ADIPOR2, TSC22D1, PTTG1, IGF2, MET, ATP1B1, ALDOC, TMSB10, TALDO1, MMP14, CD74, MSH6, GAS6, ID3, P4HA1, CTSS, VWF, SOX4, DKK1,
CYP7B1, ARG2, ACO1, SLC1A5, CCNG2, STIP1, UGCG, ABCC6, BGN, PROCR, RBP1, P4HB, RUNX2, ALDH3A2, RXRA, SLC27A2, NT5E, NES, MCM7, NDRG1, NEFL, ATP6V1A, SDF2L1, MYH10, GUSB,
RAN, ZFP36, GPX4, CYP24A1, PER1, BAG3, CX3CL1, NFKBIB, PGK1, INSR, IVNS1ABP, AGER, PHLDA3, AURKB, HSD17B2, SLC22A9, CDH11, DNAJB6, HBB, TSC22D3, CD68, FABP7, CYB5R3, ABCC5, PIK3R1,
BUB1B, HSPA4, GLRX, DECR1, PLSCR1, PA2G4, RPS6KB1, OCLN, TGFA, NEDD9, TKT, CFL1, CDO1, HSD11B1, CPT2, IRS2, IL1R2, TLR2, RIOK3, LGALS1, DHCR7, SLC10A1, ZFP36L1, UGT1A7, PPP2CA,
C1QB, CALM1, SAT1, FBP1, DLD, UGT2B17, MCM6, KLF9, AVP, RGS16, ALAS2, PER2, GJB1, CDC25C, CFB, DIABLO, CYP19A1, RND3, ACTA1, ERN1, PMP22, CSF1, NR0B2, HMOX2, CENPF,
ABHD4, CBR1, PRKAA1, NPM1, CDKN2C, PGF, NEFH, LCAT, PDE4B, RAMP1, ECHS1, UGT1A9, RHOA, BTG1, BECN1, AKR1B1, KLF2, ISG15, FGFR1, HSD3B1, NUCB2, SPSB1, CIDEB, ARNT, IL12A,
CSRP3, ELOVL3, SLC38A2, ACAT2, KNG1, ACAA2, ERBB3, FABP5, HBEGF, YWHAE, SLCO2B1, GNAS, IFITM1, PLPP3, MGLL, UBE2B, CYP2D6, MAPKAPK2, ADD3, PTGR1, PRKDC, LITAF, SLC1A3, DDC, GPC1,
SUCLG1, CTSH, BACH1, TUBA4A, CYP17A1, SDC2, SOCS2, BMAL1, DUSP10, CREG1, STX3, GPAM, SDC4, COMT, GH1, MTUS1, CAPG, NT5DC2, GCK, RELB, FBXO32, ANXA4, RND1, CFTR, PLK2,
SLC12A1, CANX, POU5F1, SDC1, HELLS, HSP90AB1, NR2F2, SPON1, PDLIM1, S1PR1, EHHADH, BNIP3L, EEF1G, PRKAA2, ASL, PDCD4, AK4, CD38, MYBL2, RHOB, ISYNA1, BDH1, TRAF6, SLCO1B3, SELENBP1,
SPHK1, NRF1, NR3C2, KYNU, GPD2, SORD, RTN4, ARHGDIA, LIFR, DSC2, GOT2, KRAS, PTGES, ENO3, KLHL24, ATF5, FOSB, FABP2, APCS, SERPING1, CYP8B1, TMPO, TPM3, CPT1B, DNAJA1,
SFN, DBI, EIF5, SELL, BCL2L2, VDR, RSAD2, PBK, FGG, PHB1, RYR2, SORT1, FHL2, ANPEP, REL, FGF21, AQP9, ACADVL, SLC39A8, BACE1, TUBB2A, C1QA, CXCL5, IL1R1, DPYD,
ACAT1, TUBB, TUBB3, IRF1, MAP2K4, TFPI2, MVP, ACTN1, CXADR, THRA, WEE1, VCL, DNAJC3, CCL7, MCM3, ELF3, CYP2C19, KRT17, NFAT5, NOL3, PTMA, CD47, ID4, SLC13A2, LRRFIP1,
EMP3, SMAD7, NME1, EPAS1, AKAP12, ESR2, BCL3, RFC3, GMNN, NPR3, TNS1, EMP1, NGFR, MAP3K1, MT3, TAP1, ZWINT, CD40LG, RACGAP1, CLDN4, SLC23A2, RAMP2, NRG1, HES1, XRCC1,
NPY, PNPLA2, DPP4, CKAP2, GLS, DCXR, ENTPD5, PDIA6, ATP7A, BCAT1, KPNA2, PRDX3, KIF23, SMAD1, MAOA, DNMT3B, HAL, ABAT, PFKP, PHLDA2, TUBB6, NFIB, PDK2, NPC2, PIGA,
EIF4A1, IRF9, LY6E, GNMT, FBN1, MAD2L1, BMP7, PON2, MVD, LTA, H6PD, FADS3, NET1, E2F3, PEBP1, DFFA, ABCG1, CDC25A, NR1H3, NR1D2, PPIA, MAT2A, DGAT1, GPD1, CEACAM1,
SLC27A1, RAB31, PVR, MTTP, FMO5, TPM2, UGT2B7, HDC, TTK, AK1, TNFAIP8, ASPH, IER5, GEM, TNFSF9, AVPR1A, CYP27A1, HSPB8, INHBE, ITGAV, HSPA4L, VNN1, LAMC2, VCAN, IFI30,
CDA, ARHGDIB, CDH2, MIF, SCD5, SLC39A14, TEK, SLC25A4, IGFBP7, PPL, ANKRD1, GRN, DNMT3A, FEN1, SDHA, RASSF1, DUSP4, GSTA5, MAP4, RSRP1, PNPLA3, CYC1, FLNB, HIGD1A, CAMK2A,
PRKCZ, S100B, MFGE8, AXL, TSHB, GRB10, RBM3, TGIF1, UCHL1, MT-CO1, CD83, PCK2, ARC, AKR7A3, RBPMS, SRGN, INMT, MXD1, NEDD4L, SERPINE2, NUCLEOLIN, TFPI, PPP3CA, CCNA1, TOB1,
SLC16A6, COQ8A, ASF1B, ALDH3A1, CYP51A1, BDKRB2, IL2RA, PLAC8, GALM, ATP5F1A, TPM4, CRAT, HNRNPA2B1, NBN, SHMT1, GPAT3, HYOU1, MRC1, ILK, PDPK1, UGDH, EMP2, CTTN, TRADD, GNB1,
FBLN1, IER2, ACOT1, PDGFRA, CDCA8, CADPS2, COX5A, TP53INP1, IGF2R, CLK1, TFDP1, FTL, UGT1A8, GSDME, BIN1, EIF3A, SP3, DDX17, ADA, SKP2, PF4, MAP3K8, RRAD, COX4I1, RCAN1,
PPM1G, DRD2, RGS4, CCNF, FCGR2B, ERRFI1, SLC12A2, AKR1A1, FKBP1B, ARHGAP18, CA2, MAT1A, VASP, PELO, NDUFB2, LY6D, MEF2A, TNNC1, RRM1, IFIT1, DIO2, PSMB9, CPE, CIDEA, HMGA2,
TSC2, OSMR, TPD52L1, USP18, TXNL1, IHH, TGFB3, TPD52, CLDN1, FUBP1, DGAT2, EIF2A, GLIPR1, PER3, CMBL, UQCRC1, ERBB4, NDUFS1, ADAM17, OGDH, CISH, BLVRB, ALDH1A2, MPST, CD24,
DYNLL1, IL6ST, KLF10, ADRB1, KIF2C, GSTZ1, HTATIP2, PAPSS2, HTRA1, NFIX, PLA1A, PFKM, AQP4, NEK2, ETFB, PSMC3, GM2A, BSCL2, PPM1A, ENPP2, PFKFB3, FKBP11, MELK, RPS19, NDUFV1,
BGLAP, CCN4, GCG, ZEB1, SLC22A4, SLC25A20, RAD50, SHMT2, LIPA, BCL10, LAMB3, TCF19, FDXR, TRIB2, PTPRO, PLIN2, KLK3, ETS1, PROM1, HBP1, MMP7, STC2, SLC1A4, PLD1, BMI1,
COX5B, YWHAQ, FZD2, PCDH7, APLN, KLK1, GRB2, ACSL5, RAD51AP1, E2F8, FBXO30, SET, NFE2L1, IQGAP2, ALDH9A1, PPP1R12A, THY1, ARRDC3, PIM1, LSS, ALDH6A1, GSTM5, PLCG1, KITLG, FKBP1A,
IRAK1, TMEM97, HNRNPH1, GRPEL1, BSG, ASPA, MSN, RETSAT, CHORDC1, TNFAIP6, RNASE4, TRIM24, CTPS1, MAPK4, IREB2, TCF7L2, TRAP1, ARF1, IL11, SERPINC1, DUSP5, F5, FKBP4, ABCG5, SFRP2,
NOX1, NUF2, COL5A2, POLB, THRB, IKBKG, LIG1, FOXQ1, BCL2A1, TSPO, SERPINA1, EZH1, MYL1, FNDC3B, SDS, PMEPA1, RHOU, FSCN1, SFXN1, PSMC6, BAG1, MX1, PTPRF, MTR, DAB2,
TRIB1, CENPA, CKS2, GATA3, UGT1A3, SMTN, DST, CRYZ, TGFBR1, ITGB4, FHL1, PPP1R3C, PYGL, IDH2, ECT2, IFIT3, PSMB4, UBE2T, NDC80, COL6A2, LRG1, PSEN1, EFNA1, TMSB4X, RRM2B,
ZFP36L2, ATP8B1, PNRC1, CROT, EIF2AK2, SELP, USPL1, HP, WNT5A, ALCAM, NDUFS8, ARHGAP5, SEC62, ALDH1B1, LCK, SFTPB, CDK6, INSIG2, SOX18, KCNH2, CFI, PPIF, PRMT1, ESPL1, NSDHL,
UBE2D2, CD151, P4HA2, PZP, CRY1, LMNB1, DIO1, ADORA2A, GAMT, STAT6, INHBB, TGM2, AKR1B10, NR4A2, RPA3, SLC9A3, ACE2, UHRF1, PLCB1, SLC2A5, OTC, AK2, SLC7A2, POLD1, MDK,
SLC25A1, BRCA2, PAH, HIPK2, NHERF1, NAP1L1, UCP3, S100G, CNR1, AREG, JPT1, COX6A2, NOP56, PFKFB4, LTBR, MTHFD1L, TRIM16, HK2, PTGER4, SOX9, TOP1, RPSA, ENO2, FST, CXCL9,
CRH, BTG3, TNFRSF21, PLK4, USP2, GRIN1, DDB2, CSAD, SLC39A10, KIF22, IVD, NR1H2, BCAR3, ACTC1, CXCL14, CDC14B, OSBPL1A, HIBCH, KLF13, NRIP1, SLC29A1, WT1, MR1, WSB2, MORF4L2,
TSPAN4, ATP5F1D, PDCD5, EI24, RPS6KA2, SDCBP, UGP2, PCOLCE, RPS15, CYP2A6, AKR1C3, CAMK2D, MT1G, NR2F1, RBBP4, ALOX5, COL6A1, F2RL1, SLPI, GSTK1, LTB, GLDC, ARL6IP5, CS, BMPR2,
MPC2, SLC25A24, BCHE, LYZ, UCK2, SMPDL3A, XRCC5, LYN, RPL6, SOCS1, CDCA2, RGCC, GUCY1B1, AHCY, SPAG5, HPCAL1, SRM, CTSK, MYCN, SNAI1, ACP5, GATA4, CLN8, ENDOG, AMACR,
DPYSL2, CELF2, METAP2, CYP26A1, AKR1C1, GRIN2A, TGFBI, CCL4, RARB, CSF1R, XPC, CLIC4, SNAI2, ELOVL5, HFE, HDAC4, RPL31, MACF1, KRT23, COX7B, HEBP2, MYOF, BZW1, WSB1, TES,
LAMC1, BLM, DLGAP4, BUB3, SHC1, BIK, SPC25, HMMR, MLF2, PSRC1, CYP27B1, RETREG1, VASN, PSMB6, SERPINB9, ALDH18A1, BMP1, DICER1, CAPRIN1, SOAT1, EPCAM, MYL9, SPON2, ENPP1, GAS1,
IL15, TDG, COX6A1, IRF3, RAB30, RAB3D, LPAR1, SMOX, PTGER2, GNAI2, CD80, UGT1A10, CTSC, EXO1, ACIN1, ROCK2, CHCHD10, PKIA, SDHC, EVL, ITGA3, GAD1, STEAP4, PTPRK, CCR2,
SERBP1, ST3GAL1, DUSP8, EBP, GPER1, CSNK2A1, LTF, TANK, GSPT1, BST2, PGR, CHKA, OLFML3, PAFAH1B1, JUP, ITIH3, CSRP2, IFIT2, ZBTB16, MTF1
